Compound: GW830263A
Species: Homo sapiens
Database: DSigDB
Evidence: kinase inhibitor profiling, GSK panel

Targets (6):
- CSF1R (colony stimulating factor 1 receptor): 12.31% of control activity at 0.1uM
- AURKA (aurora kinase A): 14.06% of control activity at 1uM
- KIT (KIT proto-oncogene, receptor tyrosine kinase): 6.78% of control activity at 1uM; 11.51% of control activity at 1uM
- PDGFRA (platelet derived growth factor receptor alpha): 14.48% of control activity at 1uM; 5.87% of control activity at 1uM
- PTK2B (protein tyrosine kinase 2 beta): 11.44% of control activity at 1uM
- AURKC (aurora kinase C): 11.64% of control activity at 0.1uM; 4.66% of control activity at 1uM
